Organism: Candida albicans SC5314
Source: Gene Ontology annotations
Aspect: biological process
Evidence codes: IBA biological aspect of ancestor

Genes annotated directly (1):
- SLY41 (Sly41p): involved in, IBA

GO term: 3'-phosphoadenosine 5'-phosphosulfate transport
The directed movement of 3'-phosphoadenosine 5'-phosphosulfate, a naturally occurring mixed anhydride synthesized from adenosine 5'-phosphosulfate, into, out of or within a cell, or between cells, by means of some agent such as a transporter or pore.
Identifier: GO:0046963
Synonyms: 3'-phosphoadenosine 5'-phosphosulphate transport; adenosine 3'-phosphate 5'-phosphosulfate transport; PAPS transport
Parent terms: is a purine ribonucleotide transport; is a adenine nucleotide transport; is a sulfur compound transport
